Organism: Mus musculus
Source: MSigDB 2026.2.Mm, GO biological process

Members (119):
- Trim36 (tripartite motif-containing 36)
- Cul1 (cullin 1)
- Anapc10 (anaphase promoting complex subunit 10)
- Amfr (autocrine motility factor receptor)
- Cdc34b (cell division cycle 34B)
- Znrf1 (zinc and ring finger 1)
- Marchf5 (membrane associated ring-CH-type finger 5)
- Ttc3 (tetratricopeptide repeat domain 3)
- Fbxo45 (F-box protein 45)
- Kbtbd2 (kelch repeat and BTB (POZ) domain containing 2)
- Dtx3l (deltex 3-like, E3 ubiquitin ligase)
- Trim38 (tripartite motif-containing 38)
- Cdc26 (cell division cycle 26)
- Bfar (bifunctional apoptosis regulator)
- Ube2e2 (ubiquitin-conjugating enzyme E2E 2)
- Trim6 (tripartite motif-containing 6)
- Ube2d2b (ubiquitin-conjugating enzyme E2D 2B)
- Huwe1 (HECT, UBA and WWE domain containing 1)
- Hace1 (HECT domain and ankyrin repeat containing, E3 ubiquitin protein ligase 1)
- Ube2d3 (ubiquitin-conjugating enzyme E2D 3)
- Rnf6 (ring finger protein (C3H2C3 type) 6)
- Ube3c (ubiquitin protein ligase E3C)
- Anapc7 (anaphase promoting complex subunit 7)
- Cdc23 (CDC23 cell division cycle 23)
- Anapc11 (anaphase promoting complex subunit 11)
- Dusp22 (dual specificity phosphatase 22)
- Nlrp4c (NLR family, pyrin domain containing 4C)
- Kbtbd6 (kelch repeat and BTB (POZ) domain containing 6)
- Gabarap (gamma-aminobutyric acid receptor associated protein)
- Anapc4 (anaphase promoting complex subunit 4)
- Itch (itchy, E3 ubiquitin protein ligase)
- Rffl (ring finger and FYVE like domain containing protein)
- Ube2q2 (ubiquitin-conjugating enzyme E2Q family member 2)
- Usp25 (ubiquitin specific peptidase 25)
- Nlrp4e (NLR family, pyrin domain containing 4E)
- Ube2g1 (ubiquitin-conjugating enzyme E2G 1)
- Ubr4 (ubiquitin protein ligase E3 component n-recognin 4)
- Ube2a (ubiquitin-conjugating enzyme E2A)
- Usp38 (ubiquitin specific peptidase 38)
- Ube2e1 (ubiquitin-conjugating enzyme E2E 1)
- Ubr5 (ubiquitin protein ligase E3 component n-recognin 5)
- Trim44 (tripartite motif-containing 44)
- Keap1 (kelch-like ECH-associated protein 1)
- Syvn1 (synovial apoptosis inhibitor 1, synoviolin)
- Ube2g2 (ubiquitin-conjugating enzyme E2G 2)
- Foxo4 (forkhead box O4)
- Birc2 (baculoviral IAP repeat-containing 2)
- Ube2d1 (ubiquitin-conjugating enzyme E2D 1)
- Trim55 (tripartite motif-containing 55)
- Trim31 (tripartite motif-containing 31)
- Tnfaip3 (tumor necrosis factor, alpha-induced protein 3)
- Nlrp4b (NLR family, pyrin domain containing 4B)
- Rnf170 (ring finger protein 170)
- Cul5 (cullin 5)
- Skp1 (S-phase kinase-associated protein 1)
- Rnf8 (ring finger protein 8)
- Tcf25 (transcription factor 25 (basic helix-loop-helix))
- Trim21 (tripartite motif-containing 21)
- Mid2 (midline 2)
- Trim32 (tripartite motif-containing 32)
- Trim65 (tripartite motif-containing 65)
- Ube2h (ubiquitin-conjugating enzyme E2H)
- Rnf34 (ring finger protein 34)
- Anapc2 (anaphase promoting complex subunit 2)
- Ube2k (ubiquitin-conjugating enzyme E2K)
- Nlrp4f (NLR family, pyrin domain containing 4F)
- Fbxo9 (F-box protein 9)
- Nmi (N-myc (and STAT) interactor)
- Trim45 (tripartite motif-containing 45)
- Cdc27 (cell division cycle 27)
- Ppia (peptidylprolyl isomerase A)
- Rnf146 (ring finger protein 146)
- Cdc16 (CDC16 cell division cycle 16)
- Kcmf1 (potassium channel modulatory factor 1)
- Dtx4 (deltex 4, E3 ubiquitin ligase)
- Anapc5 (anaphase-promoting complex subunit 5)
- Rnf115 (ring finger protein 115)
- Znrf2 (zinc and ring finger 2)
- Ube2c (ubiquitin-conjugating enzyme E2C)
- Cdc34 (cell division cycle 34)
- Rnf216 (ring finger protein 216)
- Rnf126 (ring finger protein 126)
- Arih2 (ariadne RBR E3 ubiquitin protein ligase 2)
- Mycbp2 (MYC binding protein 2, E3 ubiquitin protein ligase)
- Anapc1 (anaphase promoting complex subunit 1)
- Ube2d2a (ubiquitin-conjugating enzyme E2D 2A)
- Rnf5 (ring finger protein 5)
- Asb3 (ankyrin repeat and SOCS box-containing 3)
- Klhl3 (kelch-like 3)
- Rbx1 (ring-box 1)
- Nedd4l (neural precursor cell expressed, developmentally down-regulated gene 4-like)
- Rnf152 (ring finger protein 152)
- Anapc15 (anaphase promoting complex C subunit 15)
- Tax1bp1 (Tax1 (human T cell leukemia virus type I) binding protein 1)
- Nt5c2 (5'-nucleotidase, cytosolic II)
- Cul3 (cullin 3)
- Trim25 (tripartite motif-containing 25)
- Nlrp4a (NLR family, pyrin domain containing 4A)
- Setd2 (SET domain containing 2)
- Ube3a (ubiquitin protein ligase E3A)
- Traf6 (TNF receptor-associated factor 6)
- Ube2r2 (ubiquitin-conjugating enzyme E2R 2)
- Spsb3 (splA/ryanodine receptor domain and SOCS box containing 3)
- Anapc16 (anaphase promoting complex subunit 16)
- Ube2e3 (ubiquitin-conjugating enzyme E2E 3)
- Skp2 (S-phase kinase-associated protein 2)
- Peli1 (pellino 1)
- Rnf4 (ring finger protein 4)
- Kbtbd7 (kelch repeat and BTB (POZ) domain containing 7)
- Topors (topoisomerase I binding, arginine/serine-rich)
- Fbxo7 (F-box protein 7)
- Anapc13 (anaphase promoting complex subunit 13)
- Rnf187 (ring finger protein 187)
- Fbxo38 (F-box protein 38)
- Ube2b (ubiquitin-conjugating enzyme E2B)
- Marchf6 (membrane associated ring-CH-type finger 6)
- Btrc (beta-transducin repeat containing protein)
- Prkn (parkin RBR E3 ubiquitin protein ligase)
- Ube2t (ubiquitin-conjugating enzyme E2T)

Gene list: GOBP_PROTEIN_K48_LINKED_UBIQUITINATION
protein K48-linked ubiquitination
Exact source: GO:0070936
